Organism: Macaca mulatta
Source: Gene Ontology annotations
Aspect: biological process
Evidence codes: IEA electronic annotation

Genes annotated directly (1):
- SIRT1 (sirtuin 1): involved in, IEA

GO term: negative regulation of cellular response to testosterone stimulus
Any process that stops, prevents or reduces the frequency, rate or extent of cellular response to testosterone stimulus.
Identifier: GO:2000655
Parent terms: is a negative regulation of cellular process; is a negative regulation of response to stimulus; is a regulation of cellular response to testosterone stimulus
Regulates: negatively regulates cellular response to testosterone stimulus
